Organism: Arabidopsis thaliana
Source: Gene Ontology annotations
Aspect: biological process
Evidence codes: IBA biological aspect of ancestor; IEA electronic annotation; IEP expression pattern; IGI genetic interaction; IMP mutant phenotype; TAS traceable author statement

Genes annotated directly (258):
- ABCB1: acts upstream of or within positive effect, IMP PMID:35512423 | involved in, IEA
- ABCB13: involved in, IEA
- ABCB19: acts upstream of or within positive effect, IMP PMID:35512423 | involved in, IEA
- ABCB25: acts upstream of or within, IMP PMID:19710232
- ABCG26: acts upstream of or within, IMP PMID:20118226; IMP PMID:32231254 | involved in, IMP PMID:21223384
- ACA7: acts upstream of or within, IMP PMID:22044965
- ACA9: acts upstream of or within, IMP PMID:15197266
- ACOS5: acts upstream of or within, IMP PMID:32231254
- AGD13 (ARF-GAP domain 13): acts upstream of or within, IMP PMID:22101548 | involved in, IBA
- AGL104: acts upstream of or within, IGI with AGL65, AGL66 PMID:19211705 | involved in, IBA
- AGL13 (AGAMOUS-like 13): acts upstream of or within, IMP PMID:24164574
- AGL18: acts upstream of or within, IMP PMID:22101548
- AGL30: acts upstream of or within, IGI with AGL65, AGL104 PMID:19211705
- AGL65: acts upstream of or within, IGI with AGL65, AGL104 PMID:19211705
- AGL66: acts upstream of or within, IGI with AGL65, AGL104 PMID:19211705; IMP PMID:22101548 | involved in, IBA
- AMS: acts upstream of or within, IMP PMID:20118226; IGI with MYB80 PMID:27460657
- ANN5: acts upstream of or within, IMP PMID:25019283
- APD1 (RING/U-box superfamily protein): involved in, IMP PMID:22897245; IEA
- APD2: involved in, IMP PMID:22897245; IEA
- APD3: involved in, IMP PMID:22897245; IEA
- APD4: involved in, IMP PMID:22897245; IEA
- ARF17: acts upstream of or within, IMP PMID:22101548
- AT1G03920: involved in, IGI with AT1G03920, AT2G19400, AT2G20470 PMID:33215783
- AT1G05960: acts upstream of or within, IMP PMID:34010411
- AT1G06170: acts upstream of or within, IGI with AT2G31210, AT2G31220 PMID:26216374 | involved in, IBA; IEA
- AT1G06515: acts upstream of or within, IMP PMID:24214397
- AT1G08390 (recQ-mediated instability-like protein): acts upstream of or within, IGI with AT1G79950 PMID:27760121
- AT1G12790: involved in, IMP PMID:16394097
- AT1G15330: acts upstream of or within, IMP PMID:21533063
- AT1G21630 (Calcium-binding EF hand family protein): acts upstream of or within, IMP PMID:24529374
- AT1G30670: involved in, IGI with AT2G34820 PMID:29395928
- AT1G31660: acts upstream of or within, IMP PMID:23382868
- AT1G34220: acts upstream of or within, IGI with EXT-like PMID:34125207
- AT1G42470: acts upstream of or within, IGI with AT4G38350 PMID:26007685
- AT1G44890: acts upstream of or within, IMP PMID:22101548
- AT1G51160: acts upstream of or within, IMP PMID:30080609
- AT1G67360: acts upstream of or within, IMP PMID:27208780
- AT1G73600: acts upstream of or within, IGI with XPL1 PMID:29777000
- AT1G74450: acts upstream of or within, IMP PMID:26485022
- AT1G79950 (RAD3-like DNA-binding helicase protein): acts upstream of or within, IGI with AT1G08390 PMID:27760121
- AT2G01690: acts upstream of or within, IMP PMID:29884680
- AT2G01820 (Leucine-rich repeat protein kinase family protein): acts upstream of or within, IMP PMID:19237690
- AT2G14760: acts upstream of or within, IMP PMID:22101548
- AT2G19400: involved in, IGI with AT1G03920, AT2G19400, AT2G20470 PMID:33215783
- AT2G20400: acts upstream of or within, IMP PMID:22101548
- AT2G20470: involved in, IGI with AT1G03920, AT2G19400, AT2G20470 PMID:33215783
- AT2G31210: acts upstream of or within, IGI with AT1G06170, AT2G31220 PMID:26216374 | involved in, IBA; IEA
- AT2G31220: acts upstream of or within, IGI with AT1G06170, AT2G31210 PMID:26216374 | involved in, IBA; IEA
- AT2G33420: acts upstream of or within, IMP PMID:26754669
- AT2G34820 (basic helix-loop-helix (bHLH) DNA-binding superfamily protein): involved in, IGI with AT1G30670 PMID:29395928
- AT2G35070: acts upstream of or within, IMP PMID:19237690
- AT2G37690: acts upstream of or within, IMP PMID:19237690
- AT2G37950: acts upstream of or within, IMP PMID:22101548
- AT2G41830: acts upstream of or within, IMP PMID:34010411
- AT3G10405: acts upstream of or within, IMP PMID:19237690
- AT3G10470 (C2H2-type zinc finger family protein): acts upstream of or within, IMP PMID:22101548
- AT3G15740: acts upstream of or within, IMP PMID:22101548
- AT3G20920: acts upstream of or within, IMP PMID:31355985
- AT3G23840: acts upstream of or within, IGI with CER2 PMID:25596184
- AT3G23940: acts upstream of or within, IMP PMID:19889879; IMP PMID:25399005
- AT3G45040: involved in, IMP PMID:25919390
- AT3G49080: acts upstream of or within, IMP PMID:29312411
- AT3G50590: acts upstream of or within, IMP PMID:24529374
- AT3G53810: involved in, IMP PMID:18392777
- AT3G57370: acts upstream of or within, IMP PMID:24723406
- AT3G63290: acts upstream of or within, IMP PMID:19237690
- AT3G63480: involved in, IMP PMID:25330379
- AT4G18530: acts upstream of or within, IMP PMID:33458909 | involved in, IBA
- AT4G31615: acts upstream of or within, IGI with REM1, AT4G31615, AT4G31620 PMID:31708954
- AT4G31620: acts upstream of or within, IGI with REM1, AT4G31615, AT4G31620 PMID:31708954
- AT4G39110: acts upstream of or within, IMP PMID:26754669
- AT5G05280: acts upstream of or within, IMP PMID:23347376
- AT5G05570: acts upstream of or within, IMP PMID:31530628
- AT5G18700: involved in, IMP PMID:23451828
- AT5G21080: acts upstream of or within, IMP PMID:34010411
- AT5G24710: acts upstream of or within, IMP PMID:24529374
- AT5G26850: acts upstream of or within, IMP PMID:34010411
- AT5G36260: involved in, IMP PMID:27872247
- AT5G41170: acts upstream of or within, IMP PMID:33098690
- AT5G41190: acts upstream of or within, IMP PMID:23382868
- AT5G57460: acts upstream of or within, IMP PMID:24529374
- ATMND1: acts upstream of or within, IMP PMID:16442857
- ATPI4K ALPHA: acts upstream of or within, IMP PMID:34010411
- ATPK7: acts upstream of or within, IMP PMID:30150313
- ATRX: acts upstream of or within, IMP PMID:28684426
- ATSUV3: acts upstream of or within, IMP PMID:19237690
- ATXR5: acts upstream of or within, IMP PMID:16771839
- BBX29: acts upstream of or within, IMP PMID:22101548
- BOB1: acts upstream of or within, IMP PMID:19571304
- BT1: acts upstream of or within, IGI with BT3, BT2, BT5, BT4 PMID:19054356 | involved in, IEA
- BT2: acts upstream of or within, IGI with BT3 PMID:19054356 | involved in, IEA
- BZIP34: acts upstream of or within, IMP PMID:22101548
- C4H: acts upstream of or within, IMP PMID:19682296
- CALS5 (callose synthase 5): acts upstream of or within, IMP PMID:32231254
- CAS1: acts upstream of or within, IMP PMID:18287026
- CBSX4: acts upstream of or within, IMP PMID:21533063
- CDC2 (cell division control 2): acts upstream of or within, IMP PMID:16311592 | involved in, IMP PMID:24687979
- CEP1: acts upstream of or within, IMP PMID:25035401
- CER2: acts upstream of or within, IGI with AT3G23840 PMID:25596184
- CKS (Nucleotide-diphospho-sugar transferases superfamily protein): acts upstream of or within, IMP PMID:21893514
- CRCK2: acts upstream of or within, IMP PMID:19237690 | involved in, IBA
- CRF12: acts upstream of or within, IMP PMID:22101548
- CYP703A2: acts upstream of or within, IGI with MYB80 PMID:27460657; IMP PMID:32231254
- CYP94B3 (cytochrome P450, family 94, subfamily B, polypeptide 3): acts upstream of or within, IMP PMID:21576464
- DREB2B: acts upstream of or within, IMP PMID:22101548
- DRL1: acts upstream of or within, IMP PMID:19054337
- DTX35: acts upstream of or within, IMP PMID:19995827
- EDA18 (RING/U-box superfamily protein): acts upstream of or within, IMP PMID:19237690
- EDA25: involved in, IMP PMID:19734265
- EDA36: acts upstream of or within, IMP PMID:19237690
- EDA9: acts upstream of or within, IMP PMID:24058165
- EFS: acts upstream of or within, IMP PMID:19915673
- EMB1895: acts upstream of or within, IMP PMID:27780203
- EMB2757: involved in, IMP PMID:22411811
- ERMO2: involved in, IMP PMID:21705385
- EXT-like: acts upstream of or within, IGI with AT1G34220 PMID:34125207
- FAB1A: acts upstream of or within, IGI with FAB1A PMID:19846542 | involved in, IEA
- FAB1B (phosphatidylinositol-4-phosphate 5-kinase family protein): acts upstream of or within, IGI with FAB1A PMID:19846542 | involved in, IEA
- FAS1: acts upstream of or within, IGI with MSI1 PMID:18045841
- FAS2 (Transducin/WD40 repeat-like superfamily protein): acts upstream of or within, IGI with MSI1 PMID:18045841
- FBL17: acts upstream of or within, IMP PMID:19277118
- GAPCP-1: acts upstream of or within, IMP PMID:20107025
- GAUT13: acts upstream of or within, IGI with GAUT14 PMID:23709340
- GAUT14 (galacturonosyltransferase 14): acts upstream of or within, IGI with GAUT13 PMID:23709340
- GEX1: involved in, IMP PMID:21831199
- GlcNAc1pUT1: involved in, IMP PMID:25231969; IEA
- GlcNAc1pUT2: involved in, IMP PMID:25231969; IEA
- GSL05: acts upstream of or within, IGI with GSL1 PMID:16021399
- GSL1: acts upstream of or within, IGI with GSL05 PMID:16021399
- GSL10: acts upstream of or within, IMP PMID:18315544; IMP PMID:20039178
- GSL8: acts upstream of or within, IMP PMID:18315544
- HDH: acts upstream of or within, IMP PMID:19237690
- HIK: acts upstream of or within, IGI with TES PMID:19825582
- HVA22D: acts upstream of or within, IMP PMID:19151132
- IAA32: acts upstream of or within, IMP PMID:19237690 | involved in, IBA
- IBM1: acts upstream of or within, IMP PMID:18218897
- IMD1: involved in, IMP PMID:20840499
- IMD2 (isopropylmalate dehydrogenase 2): involved in, IMP PMID:20840499
- iPGAM1: acts upstream of or within, IGI with iPGAM2 PMID:21813794 | involved in, IGI with UniProtKB:Q9M9K1 PMID:21813794
- iPGAM2: acts upstream of or within, IGI with iPGAM1 PMID:21813794 | involved in, IGI with iPGAM1 PMID:21813794
- IPK2a: acts upstream of or within, IGI with IPK2BETA PMID:25846941 | involved in, IEA
- IPK2BETA: acts upstream of or within, IGI with IPK2a PMID:25846941 | involved in, IEA
- JAZ1: acts upstream of or within, IMP PMID:17637677
- KPL: acts upstream of or within, IMP PMID:20478994
- KUP11 (K+ uptake permease 11): acts upstream of or within, IMP PMID:19237690
- LAP3: involved in, IMP PMID:20033437
- LBD27: acts upstream of or within, IMP PMID:8898236
- LCB2: acts upstream of or within, IMP PMID:18208516
- LOX3: acts upstream of or within, IGI with LOX4 PMID:21052784 | involved in, IEA
- LOX4: acts upstream of or within, IGI with LOX3 PMID:21052784 | involved in, IEA
- LRP1: acts upstream of or within, IGI with SRS5, STY1, STY2, LRP1 PMID:29491878
- MCM4: acts upstream of or within, IMP PMID:30484867
- MCM8 (minichromosome maintenance 8): acts upstream of or within, IMP PMID:23300481
- MEE20: acts upstream of or within, IMP PMID:19237690
- MEE27: acts upstream of or within, IMP PMID:19237690; IMP PMID:22101548
- MEE9: acts upstream of or within, IMP PMID:19237690
- MGP1: acts upstream of or within, IMP PMID:20435646 | involved in, IEA
- MGT5: acts upstream of or within, IMP PMID:19825572; IMP PMID:26478267
- MGT9 (magnesium transporter 9): acts upstream of or within, IMP PMID:26478267
- MLH1: acts upstream of or within, IMP PMID:17559505
- MPK3: acts upstream of or within, IGI with MPK6 PMID:24717717
- MPK4: acts upstream of or within, IMP PMID:21575092
- MPK6: acts upstream of or within, IGI with WRKY34 PMID:24830428
- MPS1: acts upstream of or within, IMP PMID:19763177
- MSI1: acts upstream of or within, IGI with FAS1 PMID:18045841; IMP PMID:18045841; IMP PMID:19237690
- MSP2: acts upstream of or within, IEP PMID:17184530
- MYB101: acts upstream of or within, IMP PMID:22101548
- MYB25 (myb domain protein 25): acts upstream of or within, IMP PMID:22101548
- MYB80: acts upstream of or within, IGI with AMS PMID:27460657 | involved in, IEA
- NAC052: acts upstream of or within, IMP PMID:19237690
- NAC095: acts upstream of or within, IMP PMID:22101548
- NAS1: acts upstream of or within, IGI with NAS3, NAS3, NAS2 PMID:22706286 | involved in, IEA
- NAS2: acts upstream of or within, IGI with NAS3, NAS4, NAS1 PMID:22706286 | involved in, IEA
- NAS3: acts upstream of or within, IGI with NAS4, NAS1, NAS2 PMID:22706286 | involved in, IEA
- NAS4: acts upstream of or within, IGI with NAS4, NAS1, NAS2 PMID:22706286 | involved in, IEA
- NEDD1: acts upstream of or within, IMP PMID:19383896
- NF-YA9: acts upstream of or within, IMP PMID:22101548
- NFD1: acts upstream of or within, IMP PMID:16698901
- NMNAT (nicotinate/nicotinamide mononucleotide adenyltransferase): acts upstream of or within, IMP PMID:17270012
- NPG1: involved in, IGI with NPGR1, NPGR2 PMID:34010411
- NPU: acts upstream of or within, IMP PMID:22100644
- ORC6 (origin recognition complex protein 6): acts upstream of or within, IMP PMID:24723406
- P5CS1: acts upstream of or within, IMP PMID:23234543 | involved in, IEA
- P5CS2: acts upstream of or within, IMP PMID:23234543 | involved in, IEA
- PAL1 (PHE ammonia lyase 1): acts upstream of or within, IMP PMID:20566705
- PGSIP6: involved in, IMP PMID:27643972
- PIN5: acts upstream of or within, IGI with PIN8 PMID:22760640; IMP PMID:22760640
- PIN8: acts upstream of or within, IGI with PIN5 PMID:22760640; IMP PMID:22760640
- PIRL1 (plant intracellular ras group-related LRR 1): acts upstream of or within, IGI with PIRL9 PMID:20697737 | involved in, IGI with PIRL9 PMID:21140166
- PIRL9: acts upstream of or within, IGI with PIRL1 PMID:20697737 | involved in, IGI with PIRL1 PMID:21140166
- PLA2-BETA: acts upstream of or within, IMP PMID:21278126 | involved in, IBA
- PLA2-DELTA: acts upstream of or within, IMP PMID:21278126 | involved in, IBA
- PLA2-GAMMA: acts upstream of or within, IMP PMID:21278126 | involved in, IBA
- PMS1: acts upstream of or within, IMP PMID:19115045
- PPR2 (Tetratricopeptide repeat (TPR)-like superfamily protein): acts upstream of or within, IMP PMID:21435048
- PRD3: acts upstream of or within, IMP PMID:19763177
- PRL: acts upstream of or within, IMP PMID:30484867
- PS1: acts upstream of or within, IMP PMID:19043546
- PSP: acts upstream of or within, IMP PMID:23771893
- PTEN1: acts upstream of or within, IMP PMID:12368500
- PUR4: acts upstream of or within, IMP PMID:19889879
- RAB1C (RAB GTPase homolog 1C): acts upstream of or within, IMP PMID:21269510
- RBR1: acts upstream of or within, IMP PMID:18976913; IMP PMID:19359496
- REM1: acts upstream of or within, IGI with REM1, AT4G31615, AT4G31620 PMID:31708954
- REP (Rab escort protein): acts upstream of or within, IMP PMID:34592024
- RGP1: involved in, IGI PMID:17071651
- RGP2: involved in, IGI PMID:17071651
- RGTB1: involved in, IMP PMID:25316062; IEA
- RGTB2 (RAB geranylgeranyl transferase beta subunit 2): involved in, IMP PMID:25316062; IEA
- RPA: acts upstream of or within, IMP PMID:19237690
- RPA1A: acts upstream of or within, IMP PMID:19153602 | involved in, IEA
- RPN10: acts upstream of or within, IMP PMID:12671091
- RPT5A: acts upstream of or within, IGI with RPT5B PMID:19223514 | involved in, IEA
- RPT5B (26S proteasome AAA-ATPase subunit RPT5B): acts upstream of or within, IGI with RPT5A PMID:19223514 | involved in, IEA
- SAMBA: acts upstream of or within, IMP PMID:22869741
- SAP130a: acts upstream of or within, IMP PMID:21680607 | involved in, IMP PMID:21680607
- SAP130b: acts upstream of or within, IMP PMID:21680607 | involved in, IMP PMID:21680607
- SAR2: acts upstream of or within, IGI with SARA1A PMID:32327549
- SARA1A: acts upstream of or within, IGI with SAR2 PMID:32327549
- SEC22: acts upstream of or within, IMP PMID:21205036
- SESA5: acts upstream of or within, IMP PMID:19237690
- SETH5: acts upstream of or within, IMP PMID:15342534
- SHI: acts upstream of or within, IGI with SRS5, STY1, STY2, LRP1 PMID:29491878
- SHT: acts upstream of or within, IMP PMID:19077165
- SPO11-2: acts upstream of or within, IMP PMID:17018031
- SPP: acts upstream of or within, IMP PMID:19168645
- SPT1: acts upstream of or within, IMP PMID:18208516
- SRS5: acts upstream of or within, IGI with SRS5, STY1, STY2, LRP1 PMID:29491878
- STP2: acts upstream of or within, TAS PMID:10074716
- STY1: acts upstream of or within, IGI with SRS5, STY1, STY2, LRP1 PMID:29491878
- STY2: acts upstream of or within, IGI with SRS5, STY1, STY2, LRP1 PMID:29491878
- SWEET13: acts upstream of or within, IGI with SWEET8 PMID:23686221
- SWEET8: acts upstream of or within, IGI with SWEET13 PMID:23686221; IMP PMID:32231254
- SYN3: acts upstream of or within, IMP PMID:17488242
- TDF1: involved in, IEA
- TES: acts upstream of or within, IGI with HIK PMID:19825582
- TIN1: acts upstream of or within, IMP; IMP PMID:31275024
- TLP6: acts upstream of or within, IMP PMID:22101548
- TLP7: acts upstream of or within, IMP PMID:22101548
- TPLATE: acts upstream of or within, IMP PMID:17189342
- TTL2: acts upstream of or within, IMP PMID:22232384
- TWD1: acts upstream of or within positive effect, IMP PMID:35512423
- UGE3: acts upstream of or within, IMP PMID:17496119
- UGP1: acts upstream of or within, IGI with UGP2 PMID:20435647 | involved in, IEA
- UGP2: acts upstream of or within, IGI with UGP1 PMID:20435647 | involved in, IEA
- UND: acts upstream of or within, IMP PMID:21673079
- USP: acts upstream of or within, IMP PMID:17341835
- UTR1: involved in, IMP PMID:19906043
- UTR3: involved in, IMP PMID:19906043
- VHA-A: acts upstream of or within, IMP PMID:15610354
- VPS15: acts upstream of or within, IMP PMID:21833541
- WRKY2: acts upstream of or within, IGI with WRKY34 PMID:24830428
- WRKY34: acts upstream of or within, IGI with MPK6 PMID:24830428
- WRKY35: acts upstream of or within, IMP PMID:19237690
- XPL1: acts upstream of or within, IMP PMID:15295103
- XPO1A: acts upstream of or within, IGI with XPO1B PMID:18791220 | involved in, IEA
- XPO1B: acts upstream of or within, IGI with XPO1A PMID:18791220 | involved in, IEA
- XRI1: acts upstream of or within, IMP PMID:19187040

Genes annotated directly: involved in, IBA (5):
- AT2G31215 (basic helix-loop-helix (bHLH) DNA-binding superfamily protein)
- SPL8 (squamosa promoter binding protein-like 8)
- GCD1 (ribosomal protein L20)
- AGL67 (AGAMOUS-like 67)
- IAA34 (indole-3-acetic acid inducible 34)

Shown not to apply (1):
- COBL10 (COBRA-like protein 10 precursor): involved in, IMP PMID:23384085

Further genes annotated to more specific terms (128):
- DL1C (DYNAMIN-like 1C)
- LRL2 (LJRHL1-like 2)
- AT1G15940 (Tudor/PWWP/MBT superfamily protein)
- KINESIN-12B (phragmoplast-associated kinesin-related protein)
- CPD (Cytochrome P450 superfamily protein)
- QRT2 (Pectin lyase-like superfamily protein)
- AT5G42740 (Sugar isomerase (SIS) family protein)
- BCP1
- BRI1 (Leucine-rich receptor-like protein kinase family protein)
- DUO1 (myb-like HTH transcriptional regulator family protein)
- AT5G65000 (Nucleotide-sugar transporter family protein)
- AT4G15890 (binding protein)
- INP1 (transcription factor)
- BNS (bonsai)
- PIRL2 (plant intracellular ras group-related LRR 2)
- AT5G28470 (Major facilitator superfamily protein)
- MOB1-like (Mob1/phocein family protein)
- AT5G57790 (uncharacterized protein)
- MS1 (RING/FYVE/PHD zinc finger superfamily protein)
- CYCA1;2 (CYCLIN A1;2)
- AT2G27460 (sec23/sec24 transport family protein)
- ABCG31 (pleiotropic drug resistance 3)
- MYB33 (myb domain protein 33)
- ARP4 (actin-related protein 4)
- AT5G15480 (C2H2-type zinc finger family protein)
- PAKRP1 (phragmoplast-associated kinesin-related protein 1)
- AT2G42940 (Putative AT-hook DNA-binding family protein)
- MS5 (Tetratricopeptide repeat (TPR)-like superfamily protein)
- NF-YA1 (nuclear factor Y, subunit A1)
- AT3G23860 (GTP-binding protein-like protein)
- QRT3 (Pectin lyase-like superfamily protein)
- MMD1 (RING/FYVE/PHD zinc finger superfamily protein)
- VPS34 (vacuolar protein sorting 34)
- IMPA-8 (importin alpha isoform 8)
- JASON (aspartyl/glutamyl-tRNA(Asn/Gln) amidotransferase subunit)
- CER3 (Fatty acid hydroxylase superfamily)
- DD46 (Galactosyltransferase family protein)
- ABCG16 (ABC-2 type transporter family protein)
- SERK1 (somatic embryogenesis receptor-like kinase 1)
- AT2G46040 (ARID/BRIGHT AND ELM2 DNA-binding domain-containing protein)
- GEX2 (gamete expressed 2)
- GPAT1 (glycerol-3-phosphate acyltransferase 1)
- AT3G06600 (uncharacterized protein)
- PLC2 (phospholipase C 2)
- AT2G45100 (Cyclin/Brf1-like TBP-binding protein)
- AT3G56250 (uncharacterized protein)
- AT2G17740 (Cysteine/Histidine-rich C1 domain family protein)
- ABCG6 (ABC-2 type transporter family protein)
- AT5G47690 (binding protein)
- DAU2 (transmembrane protein, putative (DUF679))
- MEE48 (O-Glycosyl hydrolases family 17 protein)
- GFAT (putative glucosamine-fructose-6-phosphate aminotransferase)
- AT5G63370 (Protein kinase superfamily protein)
- DAA1 (P-loop containing nucleoside triphosphate hydrolases superfamily protein)
- RPK2 (receptor-like protein kinase 2)
- AT2G02970 (GDA1/CD39 nucleoside phosphatase family protein)
- CYP704B1 (cytochrome P450, family 704, subfamily B, polypeptide 1)
- AUG6 (HAUS augmin-like complex subunit)
- DAZ3 (zinc finger (C2H2 type) family protein)
- AT5G15060 (Lateral organ boundaries (LOB) domain family protein)
- PIRL3 (plant intracellular ras group-related LRR 3)
- KOM (Rhomboid-related intramembrane serine protease family protein)
- HAP2 (hapless 2)
- MAPKKK20 (mitogen-activated protein kinase kinase kinase 20)
- DAZ2 (C2H2-like zinc finger protein)
- AT3G20150 (Kinesin motor family protein)
- AT1G33430 (Galactosyltransferase family protein)
- AFH14 (Formin Homology 14)
- DEX1 (defective in exine formation protein (DEX1))
- IRX9-L (Nucleotide-diphospho-sugar transferases superfamily protein)
- ABCG1 (ABC-2 type transporter family protein)
- DAN1 (Alba DNA/RNA-binding protein)
- RHF2A (RING-H2 group F2A)
- A7 (Bifunctional inhibitor/lipid-transfer protein/seed storage 2S albumin superfamily protein)
- MGH3 (male-gamete-specific histone H3)
- AT3G28780 (transmembrane protein, putative (DUF1216))
- MYB65 (myb domain protein 65)
- OPT8 (oligopeptide transporter 8)
- DAF1 (F-box family protein)
- AGL94 (AGAMOUS-like 94)
- ATB' ALPHA (Protein phosphatase 2A regulatory B subunit family protein)
- AT3G09360 (Cyclin/Brf1-like TBP-binding protein)
- DAU1 (TRM32-like protein (DUF3741))
- DAD1 (alpha/beta-Hydrolases superfamily protein)
- ABCG9 (ABC-2 type transporter family protein)
- LRL1 (LJRHL1-like 1)
- RMF (reduced male fertility)
- TIP5;1 (tonoplast intrinsic protein 5;1)
- DAW1 (Transducin/WD40 repeat-like superfamily protein)
- PCR11 (PLANT CADMIUM RESISTANCE 11)
- MYB120 (myb domain protein 120)
- RHF1A (RING-H2 group F1A)
- 4CL3 (4-coumarate:CoA ligase 3)
- AT1G53290 (Galactosyltransferase family protein)
- AGP6 (arabinogalactan protein 6)
- MS2
- AT5G53340 (Galactosyltransferase family protein)
- AT1G74800 (Galactosyltransferase family protein)
- AT3G51050 (FG-GAP repeat-containing protein)
- AT4G31880 (transcriptional regulator)
- LAP6 (Chalcone and stilbene synthase family protein)
- DAZ1 (C2H2-like zinc finger protein)
- ATB' BETA (Protein phosphatase 2A regulatory B subunit family protein)
- PDR2 (phosphate deficiency response 2)
- LAP5 (Chalcone and stilbene synthase family protein)
- AT1G60460 (uncharacterized protein)
- PSS1 (phosphatidyl serine synthase family protein)
- SPS2F (sucrose phosphate synthase 2F)
- AT5G58100 (uncharacterized protein)
- AT4G01810 (Sec23/Sec24 protein transport family protein)
- ABCG17 (ABC-2 type transporter family protein)
- SERK2 (somatic embryogenesis receptor-like kinase 2)
- AT3G57280 (Transmembrane proteins 14C)
- MYB97 (myb domain protein 97)
- AT4G19180 (GDA1/CD39 nucleoside phosphatase family protein)
- EMS1 (Leucine-rich repeat transmembrane protein kinase)
- CSI1 (binding protein)
- GPT1 (glucose 6-phosphate/phosphate translocator 1)
- ABCG19 (white-brown complex homolog 19)
- AT5G10950 (Tudor/PWWP/MBT superfamily protein)
- TKPR2 (NAD(P)-binding Rossmann-fold superfamily protein)
- AT4G33620 (Cysteine proteinases superfamily protein)
- COPT1 (copper transporter 1)
- AT3G54150 (S-adenosyl-L-methionine-dependent methyltransferases superfamily protein)
- MYB81 (myb domain protein 81)
- AT4G21060 (Galactosyltransferase family protein)
- ABCG18 (ABC-2 type transporter family protein)
- GPAT9 (glycerol-3-phosphate acyltransferase 9)

GO term: pollen development
The process whose specific outcome is the progression of the pollen grain over time, from its formation to the mature structure. The process begins with the meiosis of the microsporocyte to form four haploid microspores. The nucleus of each microspore then divides by mitosis to form a two-celled organism, the pollen grain, that contains a tube cell as well as a smaller generative cell. The pollen grain is surrounded by an elaborate cell wall. In some species, the generative cell immediately divides again to give a pair of sperm cells. In most flowering plants, however this division takes place later, in the tube that develops when a pollen grain germinates.
Identifier: GO:0009555
Synonyms: formation of generative and vegetative cells; male gametophyte development; male gametophyte formation; microgametophyte development; pollen grain formation
Parent terms: is a gametophyte development
Child terms with annotated genes: microsporogenesis (32); pollen maturation (17); pollen wall assembly (59); microgametogenesis (64)
